Organism: Homo sapiens
Source: Human Phenotype Ontology gene annotations

Genes with this phenotype in their diseases (3):
- TRAPPC2 (trafficking protein particle complex subunit 2): Spondyloepiphyseal dysplasia tarda (ORPHA:93284, frequent)
- NTRK1 (neurotrophic receptor tyrosine kinase 1): Hereditary sensory and autonomic neuropathy type 4 (ORPHA:642, occasional)
- ERLIN2 (ER lipid raft associated 2): Autosomal spastic paraplegia type 18 (ORPHA:209951, occasional); Recessive intellectual disability-motor dysfunction-multiple joint contractures syndrome (ORPHA:280384, occasional)

Further genes annotated to more specific terms (31):
AMER1, AMN, ATG7, BMPER, CCN6, CDH11, COL2A1, EXTL3, FBXO28, FGFR3, FLNB, GALNS, GBA1, GLB1, GNPTAB, GUSB, KIF22, LBR, LHX3, MAN2B1, MED12L, MGAT2, NPR2, POLR3GL, POP1,
RMP64, RPS6KA3, SC5D, SLC26A2, SLF2, VPS33A

Phenotype: Abnormal lumbar spine morphology
Any structural abnormality of the lumbar vertebral column.
Identifier: HP:0100712
Synonyms: Abnormality of the lumbar spine
Parent terms: is a Abnormality of the vertebral column
Child terms with annotated genes: Thoracolumbar kyphosis (22); Lumbar kyphosis (9); Lumbosacral meningocele (2)
